Organism: Homo sapiens
Source: Enrichr library BioPlex 2017
Set type: proteins that physically interact with the named protein or belong to its complex
Resource: http://bioplex.hms.harvard.edu/

Genes (19):
BTRC, FUZ, TRAPPC4, MCRS1, TOP2A, UBB, APPBP2, SBDS, GTF3C1, RIC8B, CPLANE2, AP2M1, RPTOR, ASPM, SUZ12, EME1, FNTB, NCAPG, EED

Set: INTU
